mutant mice
Homo sapiens, Enrichr library Enrichr Users Contributed Lists 2020

Set type: gene lists contributed by users
Resource: https://maayanlab.cloud/Enrichr

Genes (13):
- HPSE2 (heparanase 2 (inactive))
- HTRA4 (HtrA serine peptidase 4)
- MIA (MIA SH3 domain containing)
- ORM1 (orosomucoid 1)
- ORM2 (orosomucoid 2)
- PANTR1 (POU3F3 adjacent non-coding transcript 1)
- PLEK (pleckstrin)
- RIPPLY2 (ripply transcriptional repressor 2)
- SERPINA7 (serpin family A member 7)
- SERPINB7 (serpin family B member 7)
- TNIP2 (TNFAIP3 interacting protein 2)
- USP3 (ubiquitin specific peptidase 3)
- VMO1 (vitelline membrane outer layer 1 homolog)
